# MKN1 STOMACH

Organism: Homo sapiens
Source: Enrichr library Cancer Cell Line Encyclopedia
Set type: genes highly expressed in a cancer cell line relative to other lines
Resource: https://portals.broadinstitute.org/ccle/home

Genes (98):
- ALPP (alkaline phosphatase, placental)
- ANGPTL2 (angiopoietin like 2)
- AQP1 (aquaporin 1 (Colton blood group))
- ASTN1 (astrotactin 1)
- ATG12 (autophagy related 12)
- C16orf54 (chromosome 16 open reading frame 54)
- CA5B (carbonic anhydrase 5B)
- CACNG6 (calcium voltage-gated channel auxiliary subunit gamma 6)
- CALHM3 (calcium homeostasis modulator 3)
- CCDC91 (coiled-coil domain containing 91)
- CD14 (CD14 molecule)
- CD38 (CD38 molecule)
- CHRM5 (cholinergic receptor muscarinic 5)
- CHRNA9 (cholinergic receptor nicotinic alpha 9 subunit)
- CLEC3B (C-type lectin domain family 3 member B)
- CRYGC (crystallin gamma C)
- CSN3 (casein kappa)
- CYSRT1 (cysteine rich tail 1)
- DDX53 (DEAD-box helicase 53)
- DIO2 (iodothyronine deiodinase 2)
- DPM1 (dolichyl-phosphate mannosyltransferase subunit 1, catalytic)
- EGFLAM (EGF like, fibronectin type III and laminin G domains)
- ENPP6 (ectonucleotide pyrophosphatase/phosphodiesterase 6)
- ERGIC2 (ERGIC and golgi 2)
- ETFRF1 (electron transfer flavoprotein regulatory factor 1)
- EZHIP (EZH inhibitory protein)
- FBLN2 (fibulin 2)
- FDCSP (follicular dendritic cell secreted protein)
- FGFR1OP2 (FGFR1 oncogene partner 2)
- FOXL2 (forkhead box L2)
- FOXR2 (forkhead box R2)
- GBA3 (glucosylceramidase beta 3 (gene/pseudogene))
- GFM2 (GTP dependent ribosome recycling factor mitochondrial GFM2)
- GRIN2A (glutamate ionotropic receptor NMDA type subunit 2A)
- H19 (H19 imprinted maternally expressed transcript)
- HTR2C (5-hydroxytryptamine receptor 2C)
- IFT20 (intraflagellar transport 20)
- IGFBP1 (insulin like growth factor binding protein 1)
- IGHE (immunoglobulin heavy constant epsilon)
- INTS13 (integrator complex subunit 13)
- IPO8 (importin 8)
- JPH3 (junctophilin 3)
- KCNJ12 (potassium inwardly rectifying channel subfamily J member 12)
- KHDC1L (KH domain containing 1 like)
- KIF26A (kinesin family member 26A)
- KL (klotho)
- KLK7 (kallikrein related peptidase 7)
- KRAS (KRas proto-oncogene, GTPase)
- LMNTD1 (lamin tail domain containing 1)
- LOC100287216
- LOC100506272
- LOC100506660
- LOC100507410
- LOC253044
- LY6D (lymphocyte antigen 6 family member D)
- LYNX1 (Ly6/neurotoxin 1)
- MAGEA11 (MAGE family member A11)
- MAMDC2 (MAM domain containing 2)
- MAOB (monoamine oxidase B)
- MED21 (mediator complex subunit 21)
- MGC16075
- MIR99AHG (mir-99a-let-7c cluster host gene)
- MUC12 (mucin 12, cell surface associated)
- MYOM3 (myomesin 3)
- NXF5 (nuclear RNA export factor 5)
- PALMD (palmdelphin)
- PCSK5 (proprotein convertase subtilisin/kexin type 5)
- PDE8B (phosphodiesterase 8B)
- PDLIM3 (PDZ and LIM domain 3)
- PLA2R1 (phospholipase A2 receptor 1)
- PNLDC1 (PARN like ribonuclease domain containing exonuclease 1)
- PPP4R3C (protein phosphatase 4 regulatory subunit 3C)
- PTGDS (prostaglandin D2 synthase)
- PTGIS (prostaglandin I2 synthase)
- RARRES1 (retinoic acid receptor responder 1)
- RASSF8 (Ras association domain family member 8)
- RRAD (RRAD, Ras related glycolysis inhibitor and calcium channel regulator)
- SAMD15 (sterile alpha motif domain containing 15)
- SCN1B (sodium voltage-gated channel beta subunit 1)
- SHE (Src homology 2 domain containing E)
- SLITRK1 (SLIT and NTRK like family member 1)
- STEAP4 (STEAP4 metalloreductase)
- STGC3
- TCP11L2 (t-complex 11 like 2)
- THBS3 (thrombospondin 3)
- TMEM52B (transmembrane protein 52B)
- TNFAIP1 (TNF alpha induced protein 1)
- TNNT3 (troponin T3, fast skeletal type)
- TOGARAM2 (TOG array regulator of axonemal microtubules 2)
- TPPP (tubulin polymerization promoting protein)
- TPPP3 (tubulin polymerization promoting protein family member 3)
- TSPAN11 (tetraspanin 11)
- UBXN10 (UBX domain protein 10)
- WDR88 (WD repeat domain 88)
- WNT1 (Wnt family member 1)
- XCL1 (X-C motif chemokine ligand 1)
- ZNF474 (zinc finger protein 474)
- ZNF507 (zinc finger protein 507)
